# fucose catabolic process

Organism: Homo sapiens
Source: Harmonizome dataset GO Biological Process Annotations 2023
Set type: biological process
Association: gene-biological process associations from curated gene annotations
Measurement: association by literature curation

The chemical reactions and pathways resulting in the breakdown of fucose (6-deoxygalactose). (Gene Ontology, GO_0019317)

Genes (9):
POFUT3, FUT8, FUT6, FUT7, FUT4, FUT1, FUT5, FUT9, FUT2

Link: http://amigo.geneontology.org/amigo/term/GO_0019317
